Set: GOBP_POSITIVE_REGULATION_OF_PHOSPHORUS_METABOLIC_PROCESS
Species: Mus musculus
Database: MSigDB 2026.2.Mm, GO biological process
Description: positive regulation of phosphorus metabolic process
Exact source: GO:0010562

Members (89):
Acsl3, Adcy10, Adcyap1r1, Adgrf5, Adora2b, Apoc2, App, Arnt, Avpr1b, Bcl2l1, Bend3, Capn2, Cd244a, Chp1, Dgkh, Eno1, Enpp7, Erbb4, Esrrb, Fabp3, Gapdhs, Gck, Gpd1, Gper1, Guca1a,
Hif1a, Hnf1a, Htr2a, Htr2b, Htr2c, Ifng, Igf1, Il4, Ins1, Ins2, Insr, Lhcgr, Map2k1, Mas1, Mlst8, Mlxipl, Mtor, Myc, Myh9, Ndufc2, Nqo1, Nr1h4, Ntsr1, P2rx7, P2ry1,
P2ry6, Pcx, Pdp1, Pdpr, Pfkfb1, Pid1, Pitpnm1, Pitpnm2, Pla2g5, Pla2g6, Plcd1, Plch2, Pou1f1, Ppara, Ppp2ca, Prkaa1, Prkaa2, Prkcd, Prkn, Prxl2c, Psen1, Ptafr, Pth, Pth1r, Rab38,
Rptor, Slc25a12, Slc4a4, Snca, Spata18, Src, Stat3, Tafazzin, Tigar, Tmsb4x, Trem2, Uchl1, Vcp, Zbtb20
